Organism: Homo sapiens
Source: Harmonizome dataset GDSC Cell Line Gene Expression Profiles
Set type: cell line
Association: gene-cell line associations by differential expression of gene across cell lines
Measurement: gene expression by microarray

High expression (416):
TPSAB1, MAN2B1, GLO1, TBXA2R, DPEP2, LRPAP1, GML, HEXA, ZNF76, LILRA2, GLB1, SLC75A1, CYP46A1, RNASE3, RASSF1, ERLIN1, CST7, TTLL3, CCDC22, LTC4S, SIGLEC7, APOBR, WAS, FCER1G, VPS37A,
ADA2, C2, PDYN, ADGRA2, TAX1BP1, MARCO, RPS6KA5, PPP3R1, ZCWPW1, CTSG, NAA80, DMXL2, CHSY1, ARL8B, CD93, ITGB2, DOP1B, FES, RNF24, STXBP2, CD68, COLQ, ESD, FANCE, SCAMP2,
CFP, ELANE, MST1L, QTGAL, VENTX, ORAI3, CD244, RNH1, GRN, SH3BP2, SCUBE3, PRTN3, RNF130, CCL23, RNASE2, SPG21, SIGLEC1, AK2, PLEK, HTT, CLK3, TPP2, TPP1, LRCH4, CAPG,
IL10RB, GNAI2, NXF3, SPN, IL6R, MYCBP2, MST1, AZU1, TRPM4, PCYOX1L, BCKDHA, EBP, EDEM2, MAST3, CD4, ANKRD27, PLIN3, KBTBD11, FAH, PLXND1, HOMER3, CLTCL1, PLP2, ZNF589, CR1,
CCDC93, SULT1A1, CNPY3, P4HB, KCNAB2, TNN, CLEC2B, LCP2, CSGALNACT2, ZFP36L2, RHOG, PECAM1, HPS6, DENND3, MAPKAPK3, SNRK, DARS1, ZFYVE26, HS3ST2, FCN1, TKT, UBA7, QARS, ASAH1, F8,
MOSPD3, SNUPN, HK3, CLTA, PDK1, TMED3, RIN3, TGM5, SCCPDH, CAB39L, CTSD, SLC25A38, SUV39H1, NSMAF, CEACAM4, RETN, GUSB, MS4A4A, TBC1D2B, AFF2, CLEC3B, PITX3, DLEU1, SGF29, MPG,
GPX1, ANKRD28, MAP2K5, DYNC1I2, CCL5, STAR, CLCN7, DGKZ, LPAR4, NPRL2, ADPGK, FCGR1A, ITGAM, BCL2A1, TSPO2, PIAS1, NTAN1, NCF4, MAN2C1, RNASEL, MANBA, PSTPIP1, HADHA, ATG7, ALDH9A1,
USP4, LGALS9, GFI1, SIGLEC5, TRIM27, LOC81691, COL9A2, NLRP3, NPAS1, RGS12, LRRC2, AMT, TBXAS1, RASSF2, P2RX1, CEBPE, NKG7, RAB20, VPS16, RRN3, TYROBP, AIF1, HCK, MYO1F, TSPAN32,
MNDA, ARHGEF18, RENBP, PHKA2, EHMT2, MYO7A, ARAP1, METTL8, CAT, OLA1, CD160, EVI2B, UQCRC1, MAN2A2, SEC11A, CLEC5A, RPS6KA1, FKBP5, WDR37, GGT1, OGG1, ACACB, CLEC11A, MGST3, GPR153,
CAMKK2, CSF3R, NUCB2, DEF6, NUDT7, MLC1, RBM5, POU3F4, CX3CR1, H4C7, RFPL3, LDB1, GLRA1, CFD, PPARD, CAMK2G, CIDEB, RASSF4, NTRK3, CST3, EEF1AKMT3, ZNF609, HYAL3, HDAC6, CAMP,
R3HCC1, PHF7, TMBIM4, LAIR1, GNS, PLEKHB2, AOAH, SUN2, IFNAR2, ALAS1, HOXA11, MS4A6A, TESMIN, DISC1, ITGAX, UQCRC2, GRK2, IDH3B, IL17RA, HOXA10, SARAF, PHF11, ICAM4, CUTA, CEBPA,
MGRN1, MLNR, TNFRSF14, OMP, ELF4, PARL, HS1BP3, LYL1, DOK1, RNF125, RPL10A, VILL, IRAK4, TRGV7, ZC3H3, ARHGAP1, ATP8B4, ST3GAL1, ARIH1, NOD1, NPC2, SULT1A2, ACSM1, GGTLC1, MORF4L1,
FLCN, PRKCB, VAT1, SLC2A5, C5AR1, INPP5D, PLD3, PILRA, GFM1, BIN2, C3AR1, APOC2, KLRF1, ACOT11, CHI3L1, HAL, KCNQ1, P2RX7, DOC2A, IRF5, LST1, CACNB4, BTK, CD101, MS4A3,
MYBPH, MEF2D, TSNAX, GPI, DGKG, SACM1L, PYCARD, PLA2G15, RUFY1, ATP2B3, QSOX1, SYF2, MPP1, SIGLEC6, ANXA6, MID1IP1, DOK2, RNASET2, GGT5, MTHFSD, LOC202181, MVB12B, PTPN7, ASGR2, KCNE5,
MFSD1, VAMP8, SLC19A1, FCGR2B, MAD1L1, SEMA3G, GAA, ACVR2B, RPS17, TRPM2, USF2, ADRB2, NAAA, HADHB, CSK, RNF2, RAB1A, PRKAR2A, ZNF451, CREB3L2, BRPF1, BPI, SERPINB1, INTS9, ZHX3,
CRTAM, GEMIN7, STX10, NFE2, SMCP, CD33, TIMM17B, WIPF1, BST1, SLC38A12, APBA2, SIRPA, FGR, SLAMF8, RBM6, GABRR2, RNASE6, DELEC1, GAS7, GGA2, RGS19, UBOX5, RFPL2, SULT1A3, BMI1,
TRAF3IP3, CDADC1, BABAM2, KIR3DX1, NSF, GIT2, TPRA1, FRAT2, LAPTM5, PRPF8, WFDC1, PDCD1, SETDB1, IDUA, KLF1, RPL29

Low expression (308):
RAPGEF6, DOLPP1, CDH8, ZNF322P1, LRRC42, TMEM135, SYNJ2BP, CTTN, CD59, MBIP, GTF3C4, UQCRQ, DNAJC24, ZNF287, PSMD1, MEST, SEPTIN11, CEP68, UAP1, PTPRK, CYB5A, HMGN3, RAP1GAP, PAQR3, SDCBP,
CELF1, PIGQ, CFAP44, FASLG, WFS1, ZNF232, P4HA2, STIM1, ZNF562, PFKM, BLMH, IL1R1, ASB6, ISCA1, AP4S1, UGCG, ACACA, CAV1, ZNF112, PTS, SYNE2, TSPAN13, ZNF302, TEAD4, RXYLT1,
PSMC3, OXR1, MMD, BPGM, SENP2, AGAP1, MRPS7, HDAC4, SLC25A17, IL5RA, DUSP1, TCP11L1, PSMD11, ELP1, MOCS2, LANCL2, HSD17B12, MOCS1, OSBPL11, HSD17B7, ISOC1, FBXL2, PDCD5, FBXO21, EXT1,
MAGEB2, KRT10, ATF6, PADI1, ZNRD2, HIVEP1, MCAT, AFAP1, FKBP3, TWF1, IPO7, ZNF468, HINT1, MTMR2, IFT22, SIK1, SCIN, CEP70, PAIP1, CHST5, MANSC1, UFD1, F2R, STRN3, TCEAL4,
MEIS2, CD81, TRMU, CBX1, MFN1, NUDT9, PARD3, PPM1A, PTPN11, NDUFA10, STAM, SMAD1, CHAC1, MYO1B, GGH, ACTL6A, AOC2, SNRNP35, COLEC10, MTMR11, THTPA, YBX3, PRKD3, WWP1, ACTR6,
LRBA, SLC6A8, SSH3, DNAJA1, ZNF331, IFIT5, H3-3B, FAM3C, DNAJA3, ZNF358, WASL, HDHD3, CSAD, EGLN1, SEC14L1, TP53TG1, DAAM1, PPP1R7, PTPN3, ATOX1, PJA1, KRT9, ATXN10, ZNF230, GPHN,
KLHL28, PPM1E, ZDHHC24, MGA, ARHGAP29, FAIM, FANCL, LHFPL2, ZBTB39, ZNF606, CISD1, GCNT3, CGRRF1, PEX12, STRAP, PHTF1, SGMS1, GCH1, IFT20, SMURF1, ENPP1, SRP19, TOM1L1, PSAT1, CHD7,
PYCR1, CNTN1, BTN2A3P, ARHGEF17, DKFZP564C152, ATR, ZNF8, STEAP1, SHISAL1, GPR39, RORA, KCNB1, CASD1, ABHD11, MRPS28, TMEM106B, AGL, MLH3, OR12D2, RBM48, B3GNT1, SEPTIN2, CEACAM6, LUZP4, ABI2,
CRYZ, PDCD10, SNPH, CDK2AP1, ARPC1A, TRIM37, NFATC4, DLG1, IPPK, DMWD, CNKSR1, MED17, GSTM2, LRP4, ZKSCAN5, PSMB7, ASNS, TM7SF2, RDH14, EML2, DUSP14, STAMBP, ZNF586, PPP2CB, GMFB,
SNX24, TP53BP1, HABP4, TOGARAM1, MFAP1, PLXNB2, BPNT2, FUBP3, F9, CHUK, KIF3A, PTK2, P4HTM, HNRNPAB, MRPS15, PPP2CA, HOXB2, AKTIP, PDE11A, NBEA, HACD2, HSPA4, GZMK, SPR, RNF103,
GATB, CHST3, EGLN3, LAMP3, ENTPD7, APOO, NUTF2, SMU1, ANAPC13, KCNMB4, GEM, ENPP4, TCEAL9, YRDC, PLPP1, SORBS2, TTC23, KCTD20, ENOX2, GOT2, ATP6V0A1, STYK1, EPC1, FUT8, CUL3,
BTG3, FER, MRPL3, MORC4, PRKCA, COQ4, FXYD3, MTERF1, CCT2, TRMT13, SEC61G, ZW10, SALL2, SEMA4F, LEFTY2, UBE2E3, EBNA1BP2, TSG101, ACP6, ACTR3B, CGA, EPB41L4B, SUV39H2, NAP1L2, HRH4,
UBE2H, CETN3, SLC2A8, GNA11, GPR176, ERCC8, DDR1, MNX1

Set: TUR
disease: histiocytic lymphoma; neomycin resistant (Cell Line Ontology, CLO_0009447)
